Organism: Homo sapiens
Source: Enrichr library Rummagene transcription factors
Set type: gene sets mined from supplementary tables of open-access papers
Resource: https://rummagene.com/

Genes (98):
- STAT5A (signal transducer and activator of transcription 5A)
- FAM43A (family with sequence similarity 43 member A)
- GOT1 (glutamic-oxaloacetic transaminase 1)
- UTS2B (urotensin 2B)
- COPRS (coordinator of PRMT5 and differentiation stimulator)
- RCAN1 (regulator of calcineurin 1)
- TIPARP (TCDD inducible poly(ADP-ribose) polymerase)
- BDNF (brain derived neurotrophic factor)
- RASSF2 (Ras association domain family member 2)
- SCRG1 (stimulator of chondrogenesis 1)
- CFAP20 (cilia and flagella associated protein 20)
- SCRN1 (secernin 1)
- RAB11FIP1 (RAB11 family interacting protein 1)
- TNFRSF10B (TNF receptor superfamily member 10b)
- SRGN (serglycin)
- ANKRD11 (ankyrin repeat domain 11)
- AEN (apoptosis enhancing nuclease)
- SEC14L2 (SEC14 like lipid binding 2)
- ARMC12 (armadillo repeat containing 12)
- SGK1 (serum/glucocorticoid regulated kinase 1)
- FJX1 (four-jointed box kinase 1)
- NDRG1 (N-myc downstream regulated 1)
- CMTM7 (CKLF like MARVEL transmembrane domain containing 7)
- CLPTM1L (CLPTM1 like)
- SLC39A14 (solute carrier family 39 member 14)
- SP110 (SP110 nuclear body protein)
- ADARB1 (adenosine deaminase RNA specific B1)
- RBPMS2 (RNA binding protein, mRNA processing factor 2)
- KCNG1 (potassium voltage-gated channel modifier subfamily G member 1)
- TNFRSF10A (TNF receptor superfamily member 10a)
- TRNP1 (TMF1 regulated nuclear protein 1)
- SEPTIN5 (septin 5)
- MMP25 (matrix metallopeptidase 25)
- PACSIN1 (protein kinase C and casein kinase substrate in neurons 1)
- F3 (coagulation factor III, tissue factor)
- SLC25A25 (solute carrier family 25 member 25)
- NTRK1 (neurotrophic receptor tyrosine kinase 1)
- PDXP (pyridoxal phosphatase)
- EP400 (E1A binding protein p400)
- ST3GAL1 (ST3 beta-galactoside alpha-2,3-sialyltransferase 1)
- CA4 (carbonic anhydrase 4)
- STMN3 (stathmin 3)
- YTHDF1 (YTH N6-methyladenosine RNA binding protein F1)
- VDR (vitamin D receptor)
- EGFLAM (EGF like, fibronectin type III and laminin G domains)
- ZMYND19 (zinc finger MYND-type containing 19)
- NFKBIA (NFKB inhibitor alpha)
- TMEM43 (transmembrane protein 43)
- TNFRSF21 (TNF receptor superfamily member 21)
- RHOU (ras homolog family member U)
- TNFRSF10C (TNF receptor superfamily member 10c)
- MAFB (MAF bZIP transcription factor B)
- PFKFB3 (6-phosphofructo-2-kinase/fructose-2,6-biphosphatase 3)
- PDK4 (pyruvate dehydrogenase kinase 4)
- TNFRSF10D (TNF receptor superfamily member 10d)
- OTULINL (OTU deubiquitinase with linear linkage specificity like)
- ZDHHC14 (zDHHC palmitoyltransferase 14)
- UGCG (UDP-glucose ceramide glucosyltransferase)
- CSRNP1 (cysteine and serine rich nuclear protein 1)
- MSRB1 (methionine sulfoxide reductase B1)
- IL20RA (interleukin 20 receptor subunit alpha)
- MAT2A (methionine adenosyltransferase 2A)
- HSD11B2 (hydroxysteroid 11-beta dehydrogenase 2)
- EIF4A3 (eukaryotic translation initiation factor 4A3)
- PHACTR3 (phosphatase and actin regulator 3)
- CAMSAP1 (calmodulin regulated spectrin associated protein 1)
- SLC22A23 (solute carrier family 22 member 23)
- GJB2 (gap junction protein beta 2)
- FOXC1 (forkhead box C1)
- GRB10 (growth factor receptor bound protein 10)
- TRAF5 (TNF receptor associated factor 5)
- PRKAB2 (protein kinase AMP-activated non-catalytic subunit beta 2)
- CEBPD (CCAAT enhancer binding protein delta)
- ACOT6 (acyl-CoA thioesterase 6)
- CLDN8 (claudin 8)
- CA12 (carbonic anhydrase 12)
- NET1 (neuroepithelial cell transforming 1)
- PRICKLE1 (prickle planar cell polarity protein 1)
- PPP1R14C (protein phosphatase 1 regulatory inhibitor subunit 14C)
- ADGRA2 (adhesion G protein-coupled receptor A2)
- SMCO4 (single-pass membrane protein with coiled-coil domains 4)
- PIM2 (Pim-2 proto-oncogene, serine/threonine kinase)
- CCND1 (cyclin D1)
- CLCC1 (chloride channel CLIC like 1)
- SLC25A18 (solute carrier family 25 member 18)
- KRT73 (keratin 73)
- NPTX1 (neuronal pentraxin 1)
- RGCC (regulator of cell cycle)
- KBTBD11 (kelch repeat and BTB domain containing 11)
- FKBP5 (FKBP prolyl isomerase 5)
- MPHOSPH10 (M-phase phosphoprotein 10)
- KLF4 (KLF transcription factor 4)
- VCF1 (VCP nuclear cofactor family member 1)
- SYBU (syntabulin)
- FHL3 (four and a half LIM domains 3)
- FAM107B (family with sequence similarity 107 member B)
- BICD2 (BICD cargo adaptor 2)
- SLC31A2 (solute carrier family 31 member 2)

Set: PMC5392969-13045 2017 462 MOESM1 ESM.xlsx-Additional File 3B-FOXO4 FOXO4
Study: PMC5392969
